# epigenetic programing of male pronucleus

Organism: Canis lupus familiaris
Source: Gene Ontology annotations
Aspect: biological process
Evidence codes: IBA biological aspect of ancestor; IEA electronic annotation

The global programming of epigenetic modifications in the male pronucleus of the newly fertilized zygote. The most major change in the paternal genome is DNA demethylation, which takes place before the first cell division.

Genes annotated directly (3):
- STPG4 (sperm-tail PG-rich repeat containing 4): involved in, IBA; IEA
- TET3 (tet methylcytosine dioxygenase 3): involved in, IEA
- STPG1 (sperm tail PG-rich repeat containing 1): involved in, IEA

Identifier: GO:0044727
Synonyms: epigenetic reprograming of male pronucleus; epigenetic reprograming of paternal genome in zygote
Parent terms: is a epigenetic programming in the zygotic pronuclei
